Organism: Homo sapiens
Source: ChEA3 tissue library, retina
Content: genes co-expressed with the factor in samples of this tissue

Co-expressed genes (300):
ARK2N, PIK3CB, TENT4B, EP300, FEM1C, GOLGA4, CBX4, TCF20, TAF3, MMGT1, ANKRD40, CEBPG, MAPK1, TP53BP2, WASL, DNAJC16, KPNA4, RUBCN, ERO1B, NBR1, ZNF808, CCSER2, CSNK1G1, ZNF805, TRAPPC10,
PDZD8, STX12, TNRC6B, CLTC, SLAIN2, SIRPA, CDC73, FYCO1, APPBP2, LSM12, USP12, LIG4, ZFP91, SLMAP, SPTBN1, ASPHD2, SYNJ1, LRIF1, YPEL5, CEBPA, SERINC3, PHF20, LSM14A, STX3, SLC1A4,
ATF3, SUSD6, SIK3, KLHL15, GRID2IP, KIF16B, PRPF8, ATF4, LITAF, PURB, ATP11B, MAP3K9, MYO6, BRD4, MEF2D, C1orf115, MIMS1, IDH3A, RAB22A, TPRG1L, LIN54, OCRL, ZCCHC2, COBLL1, KRTAP5-2,
WWP1, ZNF41, NR4A1, TRPS1, DYRK1A, TAB3, DUSP8, PDHX, MCAM, OSBP, NCOR1, USP32, IFNAR1, RIMOC1, C2CD2, SAMD8, EIF5, FNIP1, ATRN, SUZ12, CBLL1, YIPF6, NDRG3, RNF10, CCDC47,
RHPN2, GAREM1, YBX3, ARFGAP3, RMC1, ATP4A, GSKIP, HSPA4L, CNOT6LP1, OSBPL2, CCDC186, CDS1, ITSN2, ASXL2, CCDC117, RNF6, GATAD2A, GRPEL2, ALKBH5, USP7, RALGAPB, DUX4L16, DNAJB2, PDE4A, TSHZ1,
RP11-400G3.5, LRRC37BP1, HECA, CPEB4, MBTPS1, ME1, SHTN1, CSNK1A1, TOB1, CEP120, HIPK1, RAB5A, MAP1LC3B, ILRUN, RUNDC1, ATP6V1B2, RETREG3, LMTK2, KLHL11, VMA21, MAP3K10, RGPD8, DNAJA2, SEC23B, LNPK,
PLAGL2, ESCO1, ZNF331, WAC, KIF5B, PIK3C2A, RBM18, SERTAD2, PTP4A2, EIF1, SRXN1, IL6ST, FAM117A, NAPSB, PRKAA2, GAN, PHOSPHO1, AAK1, ZNF280B, ZNF569, CNBP, ATF6, NKIRAS1, POU6F1, IL5,
BCAS2, DUX4L19, PER1, AKAP12, CCDC43, GNB5, ATP11A, KCNB1, SLC9A6, SLC41A1, MID2, SIK2, ADIPOR1, CLOCK, FGF21, GDAP2, OTUD7B, PDZPH1P, EFR3A, SEL1L, USP2, ATXN1, CUL3, FBXO34, EPS15,
NFATC3, ABHD17C, PPP1CB, RP11-372E1.7, VCPIP1, CAMK1D, MON1B, RNF149, TMEM248, CYB5D1, ARG2, PPP2R5B, LARP4, PRKCA, CBX7, BRSK1, ERC1, MBNL2, PSMD11, PCDH1, CEP104, NCKAP1, GHITM, CHRM4, STK35,
CHAC1, TOB2, SBNO1, MAP1LC3A, RP5-1187M17.10, CREBRF, GPATCH11, SLC17A5, UBE4A, TSPYL2, KRTAP5-1, NDNF, ARHGAP42, PSG2, RNF111, STAU1, TTC3P1, RRP1B, CLIP1, ZBTB7A, ESF1, PHF1, MORC3, ARL8B, RNF19B,
EPB41L2, CABP5, SENP5, CNNM4, PPFIA3, SOWAHC, NFATC2, SDE2, NDEL1, DNAJC6, ADM, CLEC16A, ADAMTS17, AKAP11, ME2, STRN3, C2CD2L, CNGB1, NSF, UPF1, ERCC4, TRAPPC8, GFOD1, SPECC1L-ADORA2A, DCAF10,
SOCS4, UBQLN1, ACBD3, UBE2G2, AL109923.1, GABARAPL1, GAPVD1, KCTD13, ENO2, VPS37A, NAPB, ZDHHC5, HIVEP2, NFKBIB, HS3ST3B1, FBXW11, MTFR1, AP1G1, IDS, FXR2, SLC6A6, NAA30, TERF2IP, ARFGEF3, SCGB1C1

Transcription factor: ZBTB21 (zinc finger and BTB domain containing 21)
